Organism: Escherichia coli K-12
Source: Gene Ontology annotations
Aspect: biological process
Evidence codes: IEA electronic annotation; IMP mutant phenotype

Genes annotated directly (1):
- cdh: acts upstream of or within, IMP PMID:6116698; IMP PMID:6147353 | involved in, IEA

GO term: CDP-diacylglycerol catabolic process
The chemical reactions and pathways resulting in the breakdown of CDP-diacylglycerol, CDP-1,2-diacylglycerol, a substance composed of diacylglycerol in glycosidic linkage with cytidine diphosphate.
Identifier: GO:0046342
Synonyms: CDP-diacylglycerol breakdown; CDP-diacylglycerol catabolism; CDP-diacylglycerol degradation
Parent terms: is a CDP-diacylglycerol metabolic process; is a glycerophospholipid catabolic process
